Disease: autosomal recessive nonsyndromic deafness 91
Species: Xenopus tropicalis
Database: Alliance of Genome Resources disease annotations
Description: An autosomal recessive nonsyndromic deafness that has material basis in mutation in the SERPINB6 gene on chromosome 6p25.
Identifier: DOID:0110536
Synonyms: autosomal recessive deafness 91; autosomal recessive nonsyndromic hearing loss 91; DFNB91; SERPINB6 autosomal recessive nonsyndromic deafness; SERPINB6-RELATED CONDITION
Parent terms: is a autosomal recessive nonsyndromic deafness
Evidence codes: IEA electronic annotation

Associated genes (1):
- serpinb6 (serpin family B member 6): implicated via orthology, IEA based on SERPINB6 (Hsa)
